Organism: Homo sapiens
Source: Harmonizome dataset CTD Gene-Chemical Interactions
Set type: chemical
Association: gene-chemical associations by manual literature curation
Measurement: association by literature curation

Genes (81):
ACHE ACO2 ADGRE1 ADORA1 AGO2 AKT1 ALAD AR ARRB2 BAG3 BAX BCL2 BCL2L1 CASP12 CASP3 CAT CD86 CDKN1A CSF2 CXCL8 CYP1A1 DICER1 DRD1 DRD2 DROSHA
EGFR EGLN1 EIF4E ELK1 EPO G6PD GRIN2A GRIN2B GSR GSTP1 HEXB HIF1A HIPK2 HSPD1 IFNG IL1A IL1B IL3 IL6 INSR MAP2K4 MAP3K1 MAPK1 MAPK3 MAPK8
MAPK9 MMP2 MT1A MT2A MTF1 NCF1 NFE2L2 NFKB1 NOS2 P2RX2 PARP1 PCNA PIK3CG PRKCA RAC1 RAF1 RECK RUNX2 SLC11A2 SLC1A2 SLC39A2 SORD SP1 SP110 SRC
TERT TF TNFRSF11B TNFSF11 TP53 UTRN

Gene list: zinc chloride
Link: http://ctdbase.org/detail.go?type=chem&acc=C016837
